# ABC-type fatty-acyl-CoA transporter activity

Organism: Canis lupus familiaris
Source: Gene Ontology annotations
Aspect: molecular function
Evidence codes: IEA electronic annotation

Catalysis of the reaction ATP + H2O + fatty acyl CoA(Side 1) = ADP + phosphate + fatty acyl CoA(Side 2). A fatty acyl CoA group is any acyl group derived from a fatty acid with a coenzyme A group attached to it.

Genes annotated directly (1):
- ABCD1 (ATP binding cassette subfamily D member 1): enables, IEA

Identifier: GO:0015607
Synonyms: ABC-type fatty-acyl-CoA transporter
Parent terms: is a organophosphate ester transmembrane transporter activity; is a nucleobase-containing compound transmembrane transporter activity; is a ATPase-coupled lipid transmembrane transporter activity; is a ABC-type transporter activity; is a sulfur compound transmembrane transporter activity
